Compound: ECF506
Species: Homo sapiens
Database: DGIdb

Targets (10):
- ABL1 (ABL proto-oncogene 1, non-receptor tyrosine kinase): inhibitor; GuideToPharmacology
- BLK (BLK proto-oncogene, Src family tyrosine kinase): inhibitor; GuideToPharmacology
- FGR (FGR proto-oncogene, Src family tyrosine kinase): inhibitor; GuideToPharmacology
- FRK (fyn related Src family tyrosine kinase): inhibitor; GuideToPharmacology
- FYN (FYN proto-oncogene, Src family tyrosine kinase): inhibitor; GuideToPharmacology
- HCK (HCK proto-oncogene, Src family tyrosine kinase): inhibitor; GuideToPharmacology
- LCK (LCK proto-oncogene, Src family tyrosine kinase): inhibitor; GuideToPharmacology
- LYN (LYN proto-oncogene, Src family tyrosine kinase): inhibitor; GuideToPharmacology
- SRC (SRC proto-oncogene, non-receptor tyrosine kinase): inhibitor; GuideToPharmacology
- YES1 (YES proto-oncogene 1, Src family tyrosine kinase): inhibitor; GuideToPharmacology
